Gene set: Cuprous Ion Binding (GO:1903136)
Species: Homo sapiens
Database: Enrichr library GO Molecular Function 2026
Set type: genes annotated to a Gene Ontology molecular function
Resource: http://www.geneontology.org/

Genes (9):
- COX17 (cytochrome c oxidase copper chaperone COX17)
- ATOX1 (antioxidant 1 copper chaperone)
- PARK7 (Parkinsonism associated deglycase)
- SNCA (synuclein alpha)
- SNCG (synuclein gamma)
- ATP7A (ATPase copper transporting alpha)
- PRNP (prion protein (Kanno blood group))
- MUC2 (mucin 2, oligomeric mucus/gel-forming)
- SNCB (synuclein beta)
